microRNA set: ELF2
Species: Homo sapiens
Database: miEAA, TransmiR Transcription factors precursor

microRNAs (2):
hsa-mir-6797, hsa-mir-4485
